GOBP_LIPOPROTEIN_PARTICLE_MEDIATED_SIGNALING
Mus musculus, MSigDB 2026.2.Mm, GO biological process

lipoprotein particle mediated signaling

Exact source: GO:0055095

Members (5):
- Scarb1 (scavenger receptor class B, member 1)
- Cdh13 (cadherin 13)
- Cd36 (CD36 molecule)
- Lpl (lipoprotein lipase)
- App (amyloid beta precursor protein)
